# MP:0002182 abnormal astrocyte morphology

Organism: Mus musculus
Source: Enrichr library MGI Mammalian Phenotype 2017
Set type: genes associated with a phenotype

Genes (38):
Mt3, Braf, Eif2b5, Atr, Abcd1, Cav1, Prkab1, Cbs, Tlr2, Spi1, Id4, Serpine2, Tk2, Hsf1, Cadm1, Cd81, Mlc1, INS, Clcn3, Gfap, Sumf1, Ptpn6, Vim, Slc4a3, Lif, Lifr,
Plp1, Pdgfb, Psap, Cp, Ldlr, Galc, Aspm, Il6st, Kcna1, Il6, Abcd2, Pea15a
